# UUC codon-amino acid adaptor activity

Organism: Candida dubliniensis CD36
Source: Gene Ontology annotations
Aspect: molecular function
Evidence codes: ISM sequence model

A triplet codon-amino acid adaptor activity that recognizes a UUC codon.

Genes annotated directly (5):
- tF(GAA)5: enables, ISM PMID:9023104
- tF(GAA)2: enables, ISM PMID:9023104
- tF(GAA)3: enables, ISM PMID:9023104
- tF(GAA)4: enables, ISM PMID:9023104
- tF(GAA)1: enables, ISM PMID:9023104

Identifier: GO:0033402
Synonyms: TTC codon-amino acid adaptor activity
Parent terms: is a triplet codon-amino acid adaptor activity
